# Kidney Reperfusion Injury

Organism: Homo sapiens
Source: Rat Genome Database disease ontology annotations
Evidence codes: IDA direct assay; IEP expression pattern; IMP mutant phenotype; ISO sequence orthology

Adverse functional, metabolic, or structural changes in ischemic tissues resulting from the restoration of blood flow to the kidney, including swelling; hemorrhage; necrosis; and damage from free radicals.

Genes annotated directly (156):
- BMI1: ISO PMID:18467665
- KL: ISO PMID:16204278 | treatment, ISO PMID:16204278
- MIR320A: treatment, ISO PMID:27760486; ISO PMID:31089916
- ACE2: ISO PMID:20528771
- CASP3: treatment, ISO PMID:23151253
- NOS3: treatment, ISO PMID:18408363; ISO PMID:29291552
- NPPA: IDA PMID:20471588
- BECN1: treatment, ISO PMID:26412257
- SHH (sonic hedgehog signaling molecule): ISO PMID:24744439
- NOX1: treatment, ISO PMID:34244746
- CYP19A1: treatment, ISO PMID:23552495
- GSTT1: ISO PMID:37033969
- HSF1: ISO PMID:23102208
- EZH2: ISO PMID:18467665
- CSF1: IEP PMID:19196448; ISO PMID:23143303
- SIRT1: treatment, ISO PMID:22324445
- FGG: ISO PMID:21685370
- DDR1: ISO PMID:31383731
- FGA: ISO PMID:21685370
- GPX3: ISO PMID:22442209; ISO PMID:37033969
- SRC: ISO PMID:12819032
- AKR1A1: ISO PMID:31089212
- GSR: treatment, ISO PMID:24630969
- CSF1R: ISO PMID:23143303
- PDGFRB: ISO PMID:10550325; ISO PMID:12819032
- COL1A1 (collagen type I alpha 1 chain): ameliorates, ISO PMID:24920753
- BDKRB1: ISO PMID:18725957
- IKBKB: treatment, ISO PMID:19546526
- HIF1A: severity, ISO PMID:22432008 | treatment, ISO PMID:17519789
- ADIPOQ: treatment, IDA PMID:21412771
- TGFB1: ameliorates, ISO PMID:24920753
- MIR494: ameliorates, ISO PMID:23160513
- IL1RN: IDA PMID:18363573; IDA PMID:9555664; ISO PMID:16849996
- NR4A1: ISO PMID:22343121 | severity, ISO PMID:22343121
- ATM: ISO PMID:22768306
- HMOX1: treatment, ISO PMID:21291499
- FN1: ISO PMID:11352844
- MPO: ISO PMID:18055546; ISO PMID:22950848
- LCN2 (lipocalin 2): IEP PMID:23085062; ISO PMID:20181666; ISO PMID:23364806; 1 more
- IL18: treatment, ISO PMID:22089199
- CITED1: ISO PMID:18467665
- ENG: ISO PMID:16751653
- CCL11: treatment, ISO PMID:22160777
- TNFRSF1A: ISO PMID:22728466
- STAT6 (signal transducer and activator of transcription 6): severity, ISO PMID:12709397
- ADAM2: ISO PMID:11967014
- SUZ12: ISO PMID:18467665
- MIR146A: treatment, ISO PMID:27760486
- EPO: treatment, IDA PMID:19961832; IDA PMID:25581532
- IL10: ISO PMID:28664613 | treatment, ISO PMID:24079335
- ANXA5 (annexin A5): IDA PMID:21918686
- PEG10: ISO PMID:16778176
- IGF1R: ISO PMID:10990448
- CCL2 (C-C motif chemokine ligand 2): ISO PMID:20396927 | ameliorates, ISO PMID:24920753 | treatment, ISO PMID:18650485
- NFE2L2: treatment, ISO PMID:31089916
- CFH: ISO PMID:20538296 | treatment, IDA PMID:20538296
- VCAM1 (vascular cell adhesion molecule 1): ISO PMID:20164827
- CD14: ISO PMID:10966493
- HSPA8 (heat shock protein family A (Hsp70) member 8): ISO PMID:7569112
- DHFR: treatment, ISO PMID:18408363
- CXCL2: ameliorates, ISO PMID:24920753
- APAF1: treatment, ISO PMID:26362957
- BNIP3: ISO PMID:23698117
- CTLA4: IDA PMID:9407517; ISO PMID:22189844
- EGLN3: ISO PMID:19349364
- SERPINA1: treatment, IDA PMID:28235038
- PDGFB: ISO PMID:10550325
- IL6 (interleukin 6): ameliorates, ISO PMID:24920753
- ITGB2: IEP PMID:20504838; ISO PMID:11007822
- NES (nestin): ISO PMID:24503548
- RNLS: IDA PMID:23393318; ISO PMID:23393318
- GFER: ISO PMID:20332418 | treatment, IDA PMID:20332418
- CD40: treatment, ISO PMID:25993320
- FAS: treatment, ISO PMID:29285062
- EED: ISO PMID:18467665
- TNF: ISO PMID:19925291 | ameliorates, ISO PMID:24920753
- GSTM1: ISO PMID:29137244
- FCGR1A: treatment, IMP PMID:22402584
- LEP: resistance, ISO PMID:22969992
- CIITA: ISO PMID:14569092
- IL12B: ameliorates, ISO PMID:24920753
- ACTA1: ameliorates, ISO PMID:24920753
- ACVR2B: treatment, IMP PMID:27732750
- HYAL1: ISO PMID:22529164
- APOA1: treatment, IDA PMID:18535924
- HAS1: ISO PMID:22529164
- TLR4: ISO PMID:11801667; ISO PMID:20130923 | treatment, ISO PMID:23239000
- HSP90AA1: treatment, ISO PMID:24166465
- MUC1: treatment, ISO PMID:22019164
- EP300: ISO PMID:23936185
- C5: ISO PMID:41189475 | ameliorates, ISO PMID:41189475
- CASP7: ISO PMID:17596683
- PTGIS: ISO PMID:30413885
- HYAL2: ISO PMID:22529164
- PRNP: ameliorates, ISO PMID:38078417
- FGB: ISO PMID:21685370 | treatment, IDA PMID:21685370
- C3 (complement C3): ISO PMID:41189475 | treatment, ISO PMID:19691975
- ZNF667 (zinc finger protein 667): ameliorates, ISO PMID:24920753
- MIR423 (microRNA 423): treatment, ISO PMID:29137244
- IL1B: ISO PMID:20030532 | ameliorates, ISO PMID:24920753
- MC1R: ISO PMID:18790174
- PAX2: ISO PMID:12444203
- HAVCR1: IEP PMID:23085062; ISO PMID:23019274; ISO PMID:23552495
- CFB: ISO PMID:12538716; ISO PMID:16467447
- HSP90B1: treatment, ISO PMID:24166465
- KCNJ11: ISO PMID:21250976
- G6PD: ISO PMID:17250641
- CALCA: ISO PMID:19194162
- FGFR2 (fibroblast growth factor receptor 2): ISO PMID:20591940 | ameliorates, ISO PMID:29344510 | exacerbates, ISO PMID:22688984; ISO PMID:32523960
- FOS: ISO PMID:19095962
- PDGFRA: ISO PMID:10550325
- ADM: ISO PMID:20538296 | treatment, IDA PMID:20538296
- ADAM17: treatment, ISO PMID:22015440
- ACE: ISO PMID:21680852
- PPARGC1A: treatment, ISO PMID:24918615
- TFPI: IDA PMID:11796005
- PKD2: ISO PMID:12454224
- SERPINE1: ameliorates, ISO PMID:24920753
- LGALS3: ISO PMID:10980121
- HAS2: ISO PMID:22529164
- MAP1LC3A: ISO PMID:20075199 | treatment, ISO PMID:26412257
- F3: ISO PMID:25883098
- SLC22A2 (solute carrier family 22 member 2): ISO PMID:21835768
- NOS2: treatment, ISO PMID:18408363
- H2AX: treatment, ISO PMID:23726287
- BCL2: ISO PMID:18221257 | treatment, ISO PMID:29285062
- ANXA1: treatment, ISO PMID:20953576
- ALDH2: ISO PMID:22022451
- CCN1: ameliorates, ISO PMID:24920753
- SLC34A1: ISO PMID:15775707
- GLO1: IDA PMID:19211689
- BAX: treatment, ISO PMID:23151253
- MAP3K5: treatment, ISO PMID:23952292
- ELANE: treatment, ISO PMID:16980042
- MYC: ISO PMID:17220792
- SIX2: ISO PMID:18467665
- COL3A1: ameliorates, ISO PMID:24920753
- CXCR2: ISO PMID:20038794
- KMT2A: ISO PMID:31570196
- SERPINC1: ISO PMID:26108065 | severity, ISO PMID:26108065
- XDH: treatment, ISO PMID:20616412; ISO PMID:22995295
- EGLN1: ISO PMID:19349364
- ADAMTS1 (ADAM metallopeptidase with thrombospondin type 1 motif 1): ISO PMID:18272597
- VWF: ISO PMID:12684225
- INHBB: ISO PMID:27732750
- OGG1: ISO PMID:12531391
- DRD3: treatment, ISO PMID:25989500
- FASLG: treatment, ISO PMID:29285062
- WT1: ISO PMID:18467665
- DAXX (death domain associated protein): IEP PMID:18480747; ISO PMID:18480747
- SELL: ISO PMID:7537789
- IFNG: treatment, ISO PMID:28355607
- NQO1: treatment, ISO PMID:21545725
- SLC22A1: ISO PMID:21835768
- TLR2: ISO PMID:11801667; ISO PMID:20130923 | severity, ISO PMID:22750071 | treatment, ISO PMID:23023072; ISO PMID:23239000
- NDUFB8: ISO PMID:22160772; ISO PMID:24096033

Further genes annotated to more specific terms (11):
- ALB (albumin)
- PLAU (plasminogen activator, urokinase)
- CS (citrate synthase)
- CLU (clusterin)
- PPARG (peroxisome proliferator activated receptor gamma)
- MMP7 (matrix metallopeptidase 7)
- CCN2 (cellular communication network factor 2)
- ACO1 (aconitase 1)
- CCL3 (C-C motif chemokine ligand 3)
- MMP3 (matrix metallopeptidase 3)
- PDGFA (platelet derived growth factor subunit A)

Identifier: DOID:9006223
Synonyms: Kidney Ischemia-Reperfusion Injury; Renal Ischemia-Reperfusion Injury; Renal Reperfusion Injury
Parent terms: is a acute kidney failure; is a Reperfusion Injury
Child terms with annotated genes: Chronic Allograft Nephropathy (15)
